Tyk2 (tyrosine kinase 2)
Homo sapiens, KEA3, NetworKIN library

Content: substrates predicted by NetworKIN

Predicted substrates (87):
- ARHGEF7 (Rho guanine nucleotide exchange factor 7)
- BCR (BCR activator of RhoGEF and GTPase)
- BDKRB2 (bradykinin receptor B2)
- CBL (Cbl proto-oncogene)
- CBLB (Cbl proto-oncogene B)
- CBLC (Cbl proto-oncogene C)
- CCR5 (C-C motif chemokine receptor 5)
- CD3E (CD3 epsilon subunit of T-cell receptor complex)
- CDC42 (cell division cycle 42)
- CNTN3 (contactin 3)
- CRKL (CRK like proto-oncogene, adaptor protein)
- CSF2RB (colony stimulating factor 2 receptor subunit beta)
- CTLA4 (cytotoxic T-lymphocyte associated protein 4)
- EIF2AK2 (eukaryotic translation initiation factor 2 alpha kinase 2)
- ELP2 (elongator acetyltransferase complex subunit 2)
- EPOR (erythropoietin receptor)
- ETV6 (ETS variant transcription factor 6)
- FOS (Fos proto-oncogene, AP-1 transcription factor subunit)
- FYN (FYN proto-oncogene, Src family tyrosine kinase)
- GHR (growth hormone receptor)
- GRB2 (growth factor receptor bound protein 2)
- IFNAR1 (interferon alpha and beta receptor subunit 1)
- IFNAR2 (interferon alpha and beta receptor subunit 2)
- IFNG (interferon gamma)
- IFNGR1 (interferon gamma receptor 1)
- IKZF1 (IKAROS family zinc finger 1)
- IL10RA (interleukin 10 receptor subunit alpha)
- IL13RA1 (interleukin 13 receptor subunit alpha 1)
- IL18R1 (interleukin 18 receptor 1)
- IL1R1 (interleukin 1 receptor type 1)
- IL21R (interleukin 21 receptor)
- IL2RB (interleukin 2 receptor subunit beta)
- IL4R (interleukin 4 receptor)
- IL5RA (interleukin 5 receptor subunit alpha)
- IL6ST (interleukin 6 cytokine family signal transducer)
- IL7R (interleukin 7 receptor)
- IL9 (interleukin 9)
- IL9R (interleukin 9 receptor)
- IRF1 (interferon regulatory factor 1)
- IRF8 (interferon regulatory factor 8)
- IRS1 (insulin receptor substrate 1)
- IRS2 (insulin receptor substrate 2)
- ITGA3 (integrin subunit alpha 3)
- JAK1 (Janus kinase 1)
- JAK2 (Janus kinase 2)
- LCK (LCK proto-oncogene, Src family tyrosine kinase)
- LEPR (leptin receptor)
- LYN (LYN proto-oncogene, Src family tyrosine kinase)
- MPL (MPL proto-oncogene, thrombopoietin receptor)
- MPO (myeloperoxidase)
- MX1 (MX dynamin like GTPase 1)
- NFKB2 (nuclear factor kappa B subunit 2)
- NFKBIA (NFKB inhibitor alpha)
- OSMR (oncostatin M receptor)
- PDGFRB (platelet derived growth factor receptor beta)
- PIK3CA (phosphatidylinositol-4,5-bisphosphate 3-kinase catalytic subunit alpha)
- PIK3CB (phosphatidylinositol-4,5-bisphosphate 3-kinase catalytic subunit beta)
- PIK3CD (phosphatidylinositol-4,5-bisphosphate 3-kinase catalytic subunit delta)
- PIK3CG (phosphatidylinositol-4,5-bisphosphate 3-kinase catalytic subunit gamma)
- PIK3R1 (phosphoinositide-3-kinase regulatory subunit 1)
- PIK3R2 (phosphoinositide-3-kinase regulatory subunit 2)
- PIK3R3 (phosphoinositide-3-kinase regulatory subunit 3)
- PRKCA (protein kinase C alpha)
- PRLR (prolactin receptor)
- PRMT5 (protein arginine methyltransferase 5)
- PTPN1 (protein tyrosine phosphatase non-receptor type 1)
- PXN (paxillin)
- RACK1 (receptor for activated C kinase 1)
- RHOA (ras homolog family member A)
- SIVA1 (SIVA1 apoptosis inducing factor)
- SNX9 (sorting nexin 9)
- SOCS3 (suppressor of cytokine signaling 3)
- STAM (signal transducing adaptor molecule)
- STAM2 (signal transducing adaptor molecule 2)
- STAT1 (signal transducer and activator of transcription 1)
- STAT2 (signal transducer and activator of transcription 2)
- STAT3 (signal transducer and activator of transcription 3)
- STAT4 (signal transducer and activator of transcription 4)
- STAT5A (signal transducer and activator of transcription 5A)
- STAT5B (signal transducer and activator of transcription 5B)
- STAT6 (signal transducer and activator of transcription 6)
- TBX21 (T-box transcription factor 21)
- TLE3 (TLE family member 3, transcriptional corepressor)
- TLR3 (toll like receptor 3)
- TYK2 (tyrosine kinase 2)
- UNC93B1 (unc-93B1 regulator of TLR signaling)
- VAV1 (vav guanine nucleotide exchange factor 1)
